Disease: gastric diffuse adenocarcinoma
Species: Xenopus laevis
Database: Alliance of Genome Resources disease annotations
Description: A gastric adenocarcinoma that is characterized by the presence of a diffuse infiltrate, composed of individual adenocarcinoma cells or groups of adenocarcinoma cells in a fibrous or mucoid stroma.
Identifier: DOID:6217
Synonyms: adenocarcinoma of linitis plastica type; diffuse type adenocarcinoma; diffuse type carcinoma
Parent terms: is a gastric adenocarcinoma
Evidence codes: IEA electronic annotation

Associated genes (2):
- cdh1.L (cadherin 1, type 1 L homeolog): implicated via orthology, IEA based on CDH1 (Hsa)
- cdh1.S (cadherin 1, type 1 S homeolog): implicated via orthology, IEA based on CDH1 (Hsa)
